renal potassium excretion
Bos taurus, Gene Ontology annotations

The elimination of potassium ions from peritubular capillaries (or surrounding hemolymph in invertebrates) into the renal tubules to be incorporated subsequently into the urine.

Identifier: GO:0036359
Synonyms: renal K(+) excretion; renal K+ elimination; renal potassium ion excretion
Parent terms: is a renal tubular secretion
Aspect: biological process
Evidence codes: IEA electronic annotation

Genes annotated directly (1):
- CLN3 (CLN3 lysosomal/endosomal transmembrane protein, battenin): involved in, IEA
